# atf-7 (Transcription factor atf-7)

Organism: Caenorhabditis elegans
Source: UniBind robust binding sites
Method: ChIP-seq peaks with a well-placed motif match, within 500 bases of a transcription start site

Genes with a site, most supported first (761):
nlp-40, Y48G1C.8, F53G12.4, imb-3, R119.3, glrx-10, Y48G8AL.13, ubc-3, emr-1, Y51F10.7, moag-4, cdk-7, Y39G10AR.11, tpxl-1, etfb-1, Y71F9AL.21, Y71F9AL.8, dnj-28, supr-1, Y54E10A.29, trx-4, scpl-3, ain-2, T04D1.2, linc-91,
M04F3.4, rpl-41.2, F48C1.13, F48C1.15, tent-5, C32F10.8, C32F10.9, obr-4, F33D11.10, hrpk-1, mam-8, T23H2.6, C55B7.3, dad-1, tre-1, F57B10.17, bag-1, rplp-2.1, dpf-3, VF15C11L.1, VF15C11L.2, T28F4.7, asic-2, T28F4.4, T28F4.8,
T28B8.1, F55H12.7, linc-84, hgo-1, sls-2.6, mef-2, eef-2, clsp-1, pyk-1, F14B4.t1, C17E4.15, hsr-9, rps-19, eat-16, C16C2.7, C16C2.8, K02A11.6, K02A11.9, K10C3.4, K10C3.9, K10C3.10, K10C3.5, nhr-49, his-67, his-68,
C25A1.17, ced-12, che-13, F59C6.15, F59C6.19, ubc-25, F25H2.15, H36N01.2, F28D9.4, kpc-1, ksr-2, F58D5.2, F58D5.t1, dpsm-1, dlk-1, Y18D10A.4, efsc-1, smu-1, F22G12.4, F22G12.t1, rpr-1, rpl-31, linc-1, ints-4, scpr-1,
gpap-1, hmg-6, F47G4.9, dus-2, pbs-5, K05C4.7, kin-1, cyn-5, gmeb-1, mir-8186.1, mir-8186.2, duxl-1, F43C11.7, mir-72, sri-39, F33H12.7, nhr-119, Y25C1A.8, C17F4.7, C16C8.t1, C16C8.t2, C16C8.24, F53C3.6, mth-2, sco-1,
eas-1, gst-7, R05F9.14, aagr-2, ZK546.20, suex-1, lys-8, C17G10.12, K05F1.6, F10C1.t1, F10C1.16, linc-44, sls-2.1, egl-44, casy-1, C56E6.2, 21ur-14585, linc-138, gldi-2, C04A2.10, C04A2.12, C04A2.13, F22D3.4, F22D3.8, kat-1,
fust-1, C27H5.2, pdl-1, C27H5.9, C27H5.10, F21D12.3, aka-1, ubc-6, ZK1290.5, ZK1290.22, mthf-1, T05A6.15, T01H3.7, ZK675.7, K02C4.2, K02C4.8, chst-1, C41C4.9, C41C4.11, C41C4.15, fars-3, gbh-2, F54C9.3, F07H5.5, T21B10.3,
rpl-32, gldi-3, 21ur-14218, clpp-1, ZK970.t1, T09F3.6, T06D8.11, T06D8.13, T06D8.17, F54D5.3, din-1, F07A11.10, F07A11.15, ZK20.8, F13D12.11, F44E5.4, F44E5.5, W03C9.9, W03C9.5, mcm-2, ippk-1, C44C11.6, F18A11.5, btf-1, tbc-14,
F01D5.12, F01D5.14, nurf-1, mog-4, W01D2.3, W01D2.8, spsb-1, Y46E12BL.9, gei-4, Y119D3B.23, fbxa-33, ZC47.8, Y82E9BR.14, mir-229, apb-1, Y71H2AM.12, klf-1, C34C12.8, pdi-1, C14B1.2, F34D10.4, har-1, wht-3, xbp-1, dcn-1,
srpr-1.2, F56F3.t1, ifet-1, rps-3A, F56F3.10, F56F3.11, erh-2, T23F11.7, T23F11.10, ppat-1, T04A8.17, rpsa-1, rbg-3, B0393.12, F26F4.6, K10D2.5, ztf-8, rpc-2, C05D2.15, C05D2.16, C05D2.17, rps-12, ska-3, F54E7.10, nfm-1,
F42A10.t1, F42A10.t2, F42A10.11, F42A10.12, F47D12.9, C56G2.18, rbf-1, srv-1, K04C2.t3, K04C2.10, T07E3.4, epg-4, F37C12.10, F37C12.21, mir-2214, B0361.13, T20B12.12, fahd-1, ZK688.5, aco-2, eef-1B.1, F54H12.9, fbxl-1, C02F5.15, met-2,
hadb-1, pdhk-2, F54F2.13, mir-80, K01F9.6, R107.5, C40H1.7, nlp-36, hlh-11, F58A4.16, tlk-1, C07A9.16, riok-3, ZK632.15, ZK632.4, ZK632.17, F40F12.9, nac-3, hat-1, atx-2, hpr-9, lron-10, W09D10.5, enu-3.6, unc-119,
W05B2.8, gda-1, W09D6.t1, W09D6.t2, W09D6.10, sls-2.15, Y47D3A.5, crh-1, C24H11.2, C24H11.t1, C24H11.13, brp-1, Y75B8A.28, zip-12, Y75B8A.63, pie-1, sql-1, aakg-1, epc-1, Y111B2A.34, mrg-1, spcs-2, cox-5A, rbm-7, ZK1010.2,
Y39E4B.6, mtm-6, mlh-1, mmad-1, act-5, T12D8.5, set-16, drr-2, eri-1, C05G6.t1, C18H7.16, col-103, Y55F3AR.2, cct-8, Y55F3AR.4, ptpn-22, Y54G2A.t3, Y54G2A.45, Y54G2A.70, vrp-1, Y54G2A.28, eel-1, zip-11, F42A6.6, madf-9,
osm-3, Y24D9A.13, R08C7.12, M01H9.3, ZK180.8, sar-1, psr-1, F29B9.5, H06H21.8, 21ur-15151, elo-6, F41H10.36, 21ur-2239, 21ur-14129, 21ur-8200, T19E7.22, T19E7.25, inx-7, B0350.t1, 21ur-5229, B0350.73, Y73B6BL.t1, 21ur-13268, Y73B6BL.283, nhr-105,
21ur-10311, mutd-1, srlf-7, C42D4.17, F42C5.14, F42C5.16, pitr-1, imp-3, C06A6.14, arp-11, faah-2, nhr-66, C46C2.12, F38E11.9, F38E11.10, F38E11.24, amph-1, fat-4, K07F5.21, ugt-44, F56C4.4, grl-21, lgg-2, enpl-1, imp-2,
cpt-2, catp-8, H21P03.11, sec-24.1, F12F6.13, F12F6.14, mig-38, F40F11.3, F40F11.5, F40F11.6, rps-11, dsl-5, ZK792.10, T12A7.9, par-5, M117.3, M117.11, M117.12, nhr-43, C29E6.10, C29E6.12, fat-6, wdr-46, mbk-2, lin-54,
rpl-12, ttr-45, W02A2.12, 21ur-3629, 21ur-1379, 21ur-2469, 21ur-8945, mir-52, Y37A1B.333, Y37A1B.335, Y67A10A.14, 21ur-7591, 21ur-10179, F13G11.t1, 21ur-1880, 21ur-15674, 21ur-14944, 21ur-10270, 21ur-11392, 21ur-5888, F13G11.145, gdi-1, coq-3, hrpu-1, Y41E3.459,
ntl-11, 21ur-10890, 21ur-8889, 21ur-10547, Y105C5A.1268, Y105C5A.1272, Y105C5B.t4, Y105C5B.1415, 21ur-3677, 21ur-12855, 21ur-13200, 21ur-7757, Y65A5A.1, Y65A5A.t2, Y65A5A.25, Y51H4A.939, 21ur-1133, 21ur-2836, B0348.10, irg-8, srh-2, srbc-58, T21H3.1, unc-60, F53E2.2,
F22F7.11, acr-17, F53E10.1, F59B1.8, irg-2, C49G7.10, nhr-57, pmt-2, pqn-51, K11D12.14, C10G8.t1, C10G8.9, CD4.13, CD4.18, CD4.19, nhr-142, F44E7.9, F26F12.3, F26F12.11, C10F3.15, crt-1, Y38A10A.8, Y38A10A.10, W06H8.15, W06H8.16,
dmd-7, K08B12.6, K08B12.8, cest-24, hpo-19, cpr-4, 21ur-14330, W02F12.4, dlst-1, W02F12.11, K11C4.6, K11C4.7, nhr-135, F09G2.2, F09G2.14, F18E3.13, F25E5.9, ZK742.6, C37C3.9, anr-36, C37C3.16, C37C3.18, snap-1, K07C11.8, C16D9.11,
C08D8.3, C08D8.6, vps-60, F41E6.18, F41E6.12, B0507.3, F21C10.10, tos-1, his-37, drap-1, F40F9.14, F40F9.15, ztf-7, F46B6.15, C51E3.11, C51E3.12, K07C5.10, K07C5.18, F22E12.9, F22E12.10, F22E12.12, egl-9, ppm-1.A, cat-4, F29F11.7,
F29F11.8, F29F11.9, F29F11.15, F29F11.21, T28B11.4, T28B11.18, D1054.3, D1054.17, sec-61.G, F17C11.21, F17C11.24, F17C11.4, anr-43, F17C11.20, C13G3.9, C13G3.10, C13G3.11, T04C12.8, T04C12.14, bgal-1, pqn-70, nhr-68, H12C20.7, nlp-24, F35B12.10,
F35B12.12, zip-10, clh-6, tomm-20, F45D3.10, C34B4.2, zip-5, F53F1.3, F53F1.14, frm-10, ppcd-1, F25H9.7, cav-2, slrp-1, aip-1, ddx-17, par-1, nxf-1, C15H11.11, W06A7.4, npr-13, rps-16, Y75B12B.11, Y75B12B.12, T10H4.16,
C29F3.7, srh-269, T03E6.t1, T03E6.13, T20B3.14, fbxa-108, R12G8.1, C08E8.12, C08E8.15, Y51A2D.13, Y39B6A.43, Y39B6A.5, Y39B6A.1, Y43F8B.2, F26F2.7, ipla-3, hrg-11.4, R04A9.t1, egl-17, F38G1.t2, ttr-37, cebp-1, dhs-25, D1005.10, acl-4,
T14F9.t1, T14F9.13, F52H2.t1, F52H2.11, F52H2.14, T02C5.1, hrg-11.2, aex-4, C16B8.t2, C16B8.t3, C16B8.8, vha-12, dpy-23, R160.8, pdi-2, C07A12.19, T07F12.6, C42D8.t1, C42D8.14, H28G03.2, C25F6.10, C25F6.12, C25F6.14, C25F6.15, rgs-6,
C41G11.15, C41G11.18, puf-9, W06B11.7, W06B11.9, hsp-3, C14F11.4, T07H6.t2, fah-1, pept-1, K04E7.4, R03E9.7, R03E9.10, atg-2, M03A8.6, C53B7.8, C55B6.1, C55B6.6, K03A1.4, epg-7, eef-1A.2, R03G5.8, C14F5.10, C14F5.11, K07E3.4,
F22F1.t4, F22F1.t5, F22F1.t6, F22F1.6, cdd-1, F41D9.t3, F16F9.19, F12D9.t1, F12D9.t5, F12D9.t6, F12D9.13, F12D9.18, C48C5.t1, C48C5.t3, C48C5.6, memb-1, F49E2.t1, F19C6.9, F19C6.11, W07E11.1, W07E11.7, cnc-8, bet-2, pek-1, sfxn-1.5,
mir-239.1, C23H4.12, sdz-19, T14G8.5, bcat-1, K02A4.3, K02A4.11, K02A4.13, K02A4.14, C53C7.t3, C53C7.6, F17H10.1, mir-54, mir-55, F09A5.11, F09A5.15, R04D3.t2, sir-2.2, C49F8.10, C49F8.11, C29F7.t3, C29F7.3, col-184, F18H3.4, nkb-3,
F55F3.9, M163.13, M163.15, F54E4.11, F54E4.14, tmem-184, T04C10.7, T04C10.8, T04C10.9, C18B12.4, C18B12.9, C18B12.14, ucr-2.2, pkhm-2, T10B10.10, T10B10.11, T10B10.12, kin-20, F46F2.10, Y15E3A.5, Y15E3A.8, Y15E3A.13, F47C8.3, ent-2, K09E9.1,
serp-1.1, F23A7.t1, twf-2, F38E9.8, F59C12.t3, F59C12.11, C06G1.t3, C06G1.t4, C06G1.15, cnp-3, lec-9
